Set: MNX1-AS1
Species: Homo sapiens
Database: Enrichr library lncHUB lncRNA Co-Expression
Set type: genes whose expression correlates most with the named gene across public RNA-seq samples
Resource: https://amp.pharm.mssm.edu/lnchub/

Genes (100):
- PYCR1 (pyrroline-5-carboxylate reductase 1)
- ENTPD6 (ectonucleoside triphosphate diphosphohydrolase 6)
- MNX1 (motor neuron and pancreas homeobox 1)
- RPLP0 (ribosomal protein lateral stalk subunit P0)
- DNPEP (aspartyl aminopeptidase)
- RPS15 (ribosomal protein S15)
- MISP (mitotic spindle positioning)
- RPS2 (ribosomal protein S2)
- CLDN7 (claudin 7)
- FUT5 (fucosyltransferase 5)
- DUS1L (dihydrouridine synthase 1 like)
- ACTL10 (actin like 10)
- SPIRE2 (spire type actin nucleation factor 2)
- GUCY2C (guanylate cyclase 2C)
- KRTCAP3 (keratinocyte associated protein 3)
- ADAT3 (adenosine deaminase tRNA specific 3)
- RAB25 (RAB25, member RAS oncogene family)
- CAPN10 (calpain 10)
- ASCL2 (achaete-scute family bHLH transcription factor 2)
- CASP6 (caspase 6)
- ANO9 (anoctamin 9)
- SRMS (src-related kinase lacking C-terminal regulatory tyrosine and N-terminal myristylation sites)
- TMEM54 (transmembrane protein 54)
- CHMP4C (charged multivesicular body protein 4C)
- SLC52A2 (solute carrier family 52 member 2)
- LSM7 (LSM7 homolog, U6 small nuclear RNA and mRNA degradation associated)
- CFAP92 (cilia and flagella associated protein 92 (putative))
- EIF6 (eukaryotic translation initiation factor 6)
- NCLN (nicalin)
- FUT3 (fucosyltransferase 3 (Lewis blood group))
- PLEKHJ1 (pleckstrin homology domain containing J1)
- SAXO5 (stabilizer of axonemal microtubules 5)
- LLGL2 (LLGL scribble cell polarity complex component 2)
- BCL2L14 (BCL2 like 14)
- ATP2C2 (ATPase secretory pathway Ca2+ transporting 2)
- RPL8 (ribosomal protein L8)
- DCTPP1 (dCTP pyrophosphatase 1)
- SAPCD2 (suppressor APC domain containing 2)
- NOXO1 (NADPH oxidase organizer 1)
- GPX2 (glutathione peroxidase 2)
- CDH17 (cadherin 17)
- ADAP1 (ArfGAP with dual PH domains 1)
- RPIA (ribose 5-phosphate isomerase A)
- TPRN (taperin)
- GFUS (GDP-L-fucose synthase)
- VIL1 (villin 1)
- FASTKD4 (FASTK mitochondrial RNA regulator 4)
- ETHE1 (ETHE1 persulfide dioxygenase)
- PPIAL4C (peptidylprolyl isomerase A like 4C)
- TRABD2A (TraB domain containing 2A)
- PRR15L (proline rich 15 like)
- EEF1B2 (eukaryotic translation elongation factor 1 beta 2)
- RNF43 (ring finger protein 43)
- CDCA7 (cell division cycle associated 7)
- NOX1 (NADPH oxidase 1)
- CDK8 (cyclin dependent kinase 8)
- R3HDML (R3H domain containing like)
- SLC26A6 (solute carrier family 26 member 6)
- ZNF511 (zinc finger protein 511)
- GMDS (GDP-mannose 4,6-dehydratase)
- EFNA4 (ephrin A4)
- EPCAM (epithelial cell adhesion molecule)
- COX19 (cytochrome c oxidase assembly factor COX19)
- RPL39 (ribosomal protein L39)
- MRPS34 (mitochondrial ribosomal protein S34)
- CDX2 (caudal type homeobox 2)
- FBXL6 (F-box and leucine rich repeat protein 6)
- PUS1 (pseudouridine synthase 1)
- TSEN54 (tRNA splicing endonuclease subunit 54)
- PHB1 (prohibitin 1)
- ARRDC1 (arrestin domain containing 1)
- LHFPL5 (LHFPL tetraspan subfamily member 5)
- LY6G6D (lymphocyte antigen 6 family member G6D)
- RPS21 (ribosomal protein S21)
- PLEKHG6 (pleckstrin homology and RhoGEF domain containing G6)
- B3GNT3 (UDP-GlcNAc:betaGal beta-1,3-N-acetylglucosaminyltransferase 3)
- SMIM22 (small integral membrane protein 22)
- RPL36A (ribosomal protein L36a)
- IL17RE (interleukin 17 receptor E)
- EPS8L3 (EPS8 signaling adaptor L3)
- PLPP2 (phospholipid phosphatase 2)
- PDCD2L (programmed cell death 2 like)
- PPA1 (inorganic pyrophosphatase 1)
- SMAGP (small cell adhesion glycoprotein)
- PDSS1 (decaprenyl diphosphate synthase subunit 1)
- GPR35 (G protein-coupled receptor 35)
- EFNA2 (ephrin A2)
- ADCK5 (aarF domain containing kinase 5)
- EIF2S2 (eukaryotic translation initiation factor 2 subunit beta)
- CDX1 (caudal type homeobox 1)
- ICA1 (islet cell autoantigen 1)
- SRPK1 (SRSF protein kinase 1)
- ST14 (ST14 transmembrane serine protease matriptase)
- TLCD1 (TLC domain containing 1)
- AHCY (adenosylhomocysteinase)
- PSMA7 (proteasome 20S subunit alpha 7)
- TMEM141 (transmembrane protein 141)
- TMEM45B (transmembrane protein 45B)
- IFRD2 (interferon related developmental regulator 2)
- DGAT1 (diacylglycerol O-acyltransferase 1)
